Transcription factor: ELK4 (ETS transcription factor ELK4)
Species: Homo sapiens
Database: ChEA3 tissue library, retina
Content: genes co-expressed with the factor in samples of this tissue

Co-expressed genes (300):
TOR1AIP2, ATXN2, NABP1, SRGAP2C, DTX3L, SAMD12, ARHGAP31, TSC22D2, MIDEAS, CLIP1, TCP11L1, NCOA7, EIF2AK2, UEVLD, PARP14, MDM2, CDC73, RAB22A, TJP1, BROX, ORC2, VPS53, HIVEP2, ASXL2, PTPRJ,
HIVEP1, TRIM38, EEA1, PPP2R3A, NSRP1, RBMS2, ETV6, SLMAP, PSG5, TMEM41A, XPNPEP3, ITSN2, ZC3HAV1, SATB2, PDE12, HPSE, FNIP1, LPIN1, PRXL2C, USP25, CA13, FOXP1, ZBED6, SRGAP2B, LPP,
RBMS3, CPD, DSE, APLF, NAF1, AL354822.1, PPFIA1, ENPP1, UTRN, SLC9A7, TAF8, USP8, NTAN1, RP11-454F8.2, APOL6, CCNB3P1, GCC2, MRTFB, CTTNBP2NL, UGGT1, TFPI, PSG1, NBEAL1, DNAJC16, EIF1AD,
PSG9, GLIS3, RAPH1, RNF169, TEC, BNC2, TMEM127, ITGA1, AOPEP, IL15, APOBEC3G, NFIC, APOBEC3F, METTL15, RGPD5, NSUN4, ZNF121, USF3, IL6R, AAK1, CTD-3105H18.18, ZNF490, ZBTB7A, CAV2, DAW1,
C3orf49, CH17-472G23.2, FAM106DP, BMP2K, GDF5-AS1, RP11-385D13.1, SLC30A4, FGF5, SAMD4A, BTF3L4P1, WHAMM, NFIA, NF2, RP11-467J12.3, DGKA, PEDS1, HOOK3, RP11-428G5.7, PSG7, SP100, KPNA6, CEACAMP10, MLXIP, AC006355.3, FAM177A1,
PPFIBP1, TTL, FAM151B, POMK, SAMHD1, CPSF2, NOL9, CARINH, PRRC2C, AP1S3, CCDC144CP, RNF213, IFI44L, DUXAP9, FABP2, LARP4B, IL1RAP, MTHFD2P1, INPP5B, DNAH5, ZNF621, CHP1, DGKH, USP9YP21, WDR55,
ETS1, VGLL3, ADAMTS9, TMEM131, THSD4, ENG, CYP2F1, EEF1AKMT3, TAPBP, CASP8, MILR1, CYP20A1, CDC42BPA, LILRA6, MTAP, FBXL18, SNX27, RP11-635N19.2, C2CD3, ASCC3, AC139103.1, MTF1, RILPL2, OR9Q1, FOXK1,
PTGIR, POLR2J2, CDK12, DOCK5, EXPH5, DBT, KPNA4, CD160, FNDC3B, OGFRL1, NFAT5, EXOC6B, SLC4A1AP, SLC16A7, MBD5, SLC35G5, DRAM1, SAMD9L, AGO2, PSG3, SMIM12, LCLAT1, ZNF557, TRIM56, KCNK6,
ZNF284, RP11-44F14.1, ZNF969P, RPL23AP53, BCL10, NXPE3, MTND5P2, ACSBG1, VPS13B, CFAP299, MR1, CSNK1G1, PLEKHA3, ZNF37A, PDLIM1, CLCC1, LLPH, HMGN2P46, SENP1, PSG6, SCAF11, TMOD3, SLC14A1, SLC25A37, RP11-99A14.1,
RPEP4, TEX35, SPECC1, SIGLEC15, MOB1A, CDKL1, IRF1, FLT3LG, AC067945.3, MAP3K7CL, SP140L, AP000769.1, ZSWIM1, NEDD4, ZNF746, AEBP2, DLEU1, RREB1, ZFPM2, GBP5, FUT1, AC063976.7, SBNO1, CPM, PROSER3,
MCM9, RNFT2, CASS4, GK5, FILIP1L, TECRL, BMPER, ADGRD1, FER, BEND6, ASPA, ENO1P3, ERCC4, TTC16, EFCAB14, SLC9C1, ZNF812P, IGF2R, GABRA4, TPST2, SLC35D4, P2RY6, SNX29P1, GPRC5A, TRIM7,
AC010287.1, SFT2D2, PRKCH, IL7R, ZNF442, MARVELD2, ZG16, GDAP2, ATP11A, ESCO2, LIPH, POU5F2, FADS6, RTCA, SPATA21, IL21R, SP110, MLKL, PGM5P2, SLC25A51, BMS1P22, RBM28, DOCK10, RP11-44D5.1, ZNFX1
